Gene list: transcriptional activator activity, RNA polymerase II transcription factor binding (GO:0001190)
Species: Caenorhabditis elegans
Database: WormEnrichr library Coexpression Predicted GO Molecular Function 2018
Set type: genes predicted for the term from their co-expression with genes already linked to it

Genes (99):
aat-3 abl-1 ags-3 alg-2 alr-1 ama-1 cam-1 cbp-1 cdc-25.2 cdk-12 ceh-20 cfz-2 chd-3 cht-1 cit-1.2 cpd-2 daf-15 daf-19 daf-3 dlg-1 dot-1.1 dpy-27 dsh-1 ebax-1 efn-4
egl-27 egl-46 epg-7 eya-1 F47G4.4 gck-4 gex-2 gldi-4 grdn-1 hlh-2 hst-3.2 inx-3 klp-20 ksr-1 lat-1 ldb-1 let-19 let-413 let-418 let-526 lev-8 lgl-1 lin-10 lin-12 lin-17
lrk-1 madd-2 magi-1 mec-8 mep-1 mig-10 mig-15 myrf-2 nhr-25 nrde-3 nsy-1 ogt-1 pbrm-1 pha-4 piki-1 pkn-1 plx-1 pop-1 pqn-80 prp-8 ptp-3 ptrn-1 sam-10 sax-1 sdc-3
sea-2 set-16 set-26 sli-1 sop-2 sor-1 sqst-1 src-1 ssl-1 stau-1 sup-26 syd-2 syd-9 syg-2 tlf-1 tlk-1 ttyh-1 unc-30 unc-51 unc-73 vab-1 vab-15 wnk-1 zfp-1
